# ASCL1 (achaete-scute family bHLH transcription factor 1)

Organism: Homo sapiens
Source: ChEA3, Enrichr query co-occurrence library
Content: the 300 genes that most often appear with the factor in gene lists submitted for enrichment analysis

Co-occurring genes (296):
INSM1, SOX2, NTRK2, CACNA1A, CXCR4, SOX11, PROX1, SOX9, PAX6, FOS, AURKB, SYT1, NRCAM, LHFPL3, IGFBP5, POU3F2, ID4, EGR1, TGFB2, BMP7, LPAR1, DCX, FZD9, NEUROD1, LHX2,
DLK1, MEIS2, NFIB, CADM1, VCAN, NR2F2, NR2F1, NR4A2, PTPRZ1, DACH1, ELAVL4, MYB, LRIG1, NFIA, DLL1, NPPC, FABP7, GFRA1, GRIA2, GAP43, PXDN, ETV1, RFX4, PCDH8, CHD6,
ADCY1, NPAS3, BHLHE40, NRXN1, ST18, GRIK3, PTP4A3, BTG2, SFRP1, PCDH17, NCOA3, SCG2, PKMYT1, CXCL12, GJA1, MAFB, DDIT4, CCND2, TAGLN3, NOL4, GAD1, TOX3, EBF1, OLIG2, ZIC1,
EDNRB, SNAP25, NCAM1, EGR3, HES6, CCND1, EGR2, GADD45G, HES5, SPON1, ONECUT2, SCN3A, DPYSL2, ID2, NELL2, CAMK2N1, RTN1, DLEC1, NEFM, INA, ID3, LMO3, FGFR2, ABAT, POU3F3,
CRMP1, SLC6A2, ELAVL2, NEUROG2, JUN, ZBTB16, SPOCK1, ISL1, RUNX1T1, STMN2, TRIM9, CHGA, CYP1B1, SLC1A2, LGALSL, DPP6, SLC6A1, SALL1, NEFL, KIF5C, NPTX2, RPRM, THBS1, RET, SOX1,
WNT5A, CADPS, FGFR3, FST, SYT4, IGFBP3, MAPT, ELOVL2, SYT13, CNTNAP2, SOX6, ELAVL3, PTPRN2, TRIB2, DDX11, HEY2, METAP2, RGS16, CXCL10, TCF7L2, PLPPR3, DLL3, CHGB, ADM, MECOM,
MEIS1, DDR2, TOX, CRABP1, ERBB4, ESRRG, GAS1, EMX2, CADPS2, GATD3, CCN1, NTN1, TFAP2B, SOX21, KLF4, PTN, CAMK2B, MYCN, DLX1, ADCYAP1, DLX2, MRTFA, ID1, DPYSL4, ADGRG1,
SOX4, CDH2, GATA3, PDGFRA, CNTN1, NELL1, EPHA4, EPHB1, PLXNC1, FOXG1, LEF1, DDC, BCL2, ATF3, HOOK1, GPM6A, DCC, DPYSL3, SOX5, BCL11A, FEZF2, SEMA6A, BMP2, RAB3C, ATP1A2,
EBF3, KITLG, ENPP2, SERPINB8, CDKN1C, DNER, TOP2A, CXCL14, OLIG1, GDF15, OLFM1, BCL11B, PCSK2, ENC1, VEGFA, CDH11, POU4F1, SOX8, TFAP2A, HHAT, KIT, ZFHX3, TFAP2C, GNG4, MAF,
CUX2, HOOK2, NPTX1, ZFP36L1, SEMA6D, TUBB2B, ETS2, CDKN1A, ESR1, CNTN2, FOXA2, MKI67, VIM, ZEB2, NRG1, SGK1, NOTCH1, PRDM16, TEAD1, DUSP4, ALDH1A2, PLXNA2, SNAP91, FXYD6, SLC1A3,
TTYH1, DUSP6, FBN2, EFNA2, ADAM12, PHYHIPL, NCALD, CACNA1E, FOSL2, GABRB3, PCDH9, CTNND2, CELF3, SST, CDH19, SFRP2, SEZ6L, CYP26B1, CDH6, SALL3, NNAT, NPNT, CELF4, ADCYAP1R1, SEZ6,
RUNX1, HEY1, EPAS1, ADRA2A, CCN2, MSX1, AQP4, SLIT3, EGFR, FGF14, ASTN1, SULF1, FMN2, BHLHE22, RORA, CDK1, NR2E1, EFEMP1, CDK5R1, KCNC1, CACNG4
